Curated Gene Ontology annotations of one organism
Evidence codes: EXP inferred from experiment

plasma membrane (cellular component, GO:0005886)
- cop3 (Cruxrhodopsin-3): located in, EXP PMID:25268964

Organism: Haloarcula vallismortis
